Relations of Homo sapiens NHERF4 in MSigDB transcription factor motif sets, through Pathway Commons

NHERF4 has its expression controlled by HNF4A; NR2F2; PITX2; PPARA.